Transcription factor: ZNF678 (zinc finger protein 678)
Species: Homo sapiens
Database: ChEA3 tissue library, upper GI
Content: genes co-expressed with the factor in samples of this tissue

Co-expressed genes (300):
GABRA1 LRRC9 RP3-384D21.2 GAL3ST3 RALGPS2 CKS1BP7 MAGI2 FLVCR1 BRDT FBXL2 OR7E162P DRC11 HMGB1P31 RP11-444E17.6 ST20-MTHFS SUGT1P2 AC005014.5 GUSBP1 CCL15 BCORP1 XKR5 UBTD2 ANKK1 CIMIP2A CACYBP
CTD-2192J16.17 PNLIPRP1 DEK TRPM8 DBT PPP1R42 RYBP SLC7A2 SHC1P2 ETAA1 CCDC190 HTR1DP1 IFT88 PHF21B RP11-231N9.1 PSENEN NFE2L3P1 RP11-12A20.7 EFHC1 DPY30 AKAP6 GON7 LDLRAD1 IL3 SLC12A5
SPATA6 RP11-467M13.3 HMGN5 PNPLA1 AC019109.1 ERLN RP1 HACE1 DNAH7 OR7A17 HAUS3 BEST4 EPB41L4B TPRKB MED15P9 STK36 RNF182 KATNBL1P6 CELF3 SLC9C1 CFAP65 SV2B RP11-715J22.1 MORN4 FXYD3
MC2R AL023806.1 RP11-568J23.1 CCDC78 CFAP126 SLC9C2 ZBBX LRRC71 NME5 CISD3 ZNF568 ZNF321P ZNF716 KAT14 TMEM231 ARMC3 ZNF774 ING2 SON RNF125 DDX50P1 SBSPON ANP32B ODAD2 AC026348.1
MASP1 RP11-415K20.1 BTF3L4 CABCOCO1 RP11-457M11.6 RPL17P19 MED17 DNAAF1 LRRC56 RPS15AP5 RSPH10B EFCAB12 CH17-258A22.4 RP4-665N4.4 AKAP9 HSPE1P25 TMEM174 CDHR4 RPL19P18 CLIC6 RP5-1000K24.2 RP11-229A12.2 RP11-5P22.1 TMEM190 PAX3
TLX3 PGAP1 C17orf75 RP11-481N16.1 CIB4 CCDC74B ATP6V1C2 ASCC1 RPH3A KIAA0408 NPM1P52 RP11-313J2.1 DNAI1 HLA-V AGGF1P8 C2orf80 ZNF859P LRRIQ1 LRRC74B RP11-21M7.2 BORCS8 CFAP70 NCAM2 RP11-175P19.2 CMTM7
RGS22 AGR3 NUPR1 DNAH10 GHR ADCY10P1 ZNF454 MYO3A MRPS27 FAM216B TCF23 RP11-388B24.4 DIXDC1 ANKRD66 CHTOP RPL22 ZNF829 CFAP210 ADGB DEFB124 CFAP91 TMEM232 PTRHD1 CAPS CHRNA5
RCVRN HAGH TRAPPC14 TPTE2P2 TRIM23 SLFN13 DRC12 TMEM176A CPAP SPACA9 ZNF648 TCEANC2 P4HA2 KANK3 LPAR3 SERF2 PAQR3 FLRT2 DRC3 SH3GL3 C11orf58 OR4K11P SMIM19 OPN5 MMACHC
NPAP1 CFAP47 SEPHS1 CEACAMP3 AP006285.1 AP006285.2 AC008072.1 GABRA3 ZNF571 TPTE2P3 PPEF1 TMEM143 CES1 LIN7C LAMTOR3 AP1B1P1 MAPK15 SCX DPY19L3 RBMS3 RAB3C KCNJ5 RAB33A RLIMP1 MED6
MTCO3P21 RFX3 RP11-558O12.1 RP11-435I10.4 SUB1 MGAT4C CHIC1 ZNF766 ZNF865 RP11-249L12.1 FAM227A GNRH1 SLC35G6 AADAC CCDC17 NAA11 SLC24A1 KCNJ6 OPRM1 ASXL2 MAPK10 CIMAP1B DRC9 CECR2 ISOC1
RP11-340E6.1 CNTROB RABL2A TCERG1 TAF10 SREK1 GNL1 DNAH9 TRIM60P19 ACVR2B GTF2E1 LYRM4 STRC CRHR2 AC108925.1 HLA-F SBK1 KRABD5 SPAG6 AKAP19 PTRH1 RP11-96L14.7 FOXI3 SIAH1 ZSCAN30
PLPPR3 PSIP1 GAS2L2 CD164L2 RBBP8 CTRL PDCL3P4 RPL30P2 PHIP RFX2 WDR31 GLB1L2 RP11-294O2.1 SNRPB2 THOC1 MPV17L2 COXFA4 XK RP11-119H12.1 STX2 RP11-175B9.2 NPIPA7 RPL29P2 PHACTR3 DYNC2H1
